# Elevated leukocyte alkaline phosphatase

Organism: Homo sapiens
Source: Human Phenotype Ontology gene annotations

Increased alkaline phosphatase measured within leukocytes.

Genes with this phenotype in their diseases (1):
- CSF3R (colony stimulating factor 3 receptor): hereditary neutrophilia (OMIM:162830)

Identifier: HP:0008318
Synonyms: Elevated leukocyte ALP
Parent terms: is a Elevated circulating alkaline phosphatase concentration
